Organism: Mus musculus
Source: Enrichr library Allen Brain Atlas
Set type: genes expressed above or below the brain average in a brain structure
Resource: http://www.brain-map.org/

Up-regulated or higher (301):
Golga4, Yes1, Kif26a, Filip1l, Tab1, Cd68, C1ORF234, Ppp3cc, Brpf3, Il1b, Lancl3, Slc22a1, Akap13, Patl1, Ctbp2, Rspo3, Oxtr, Ankrd23, Chrna10, Cpa6, Cask, Cdh4, Mageh1, Capn6, Tlr2,
Gdpd3, Garin5b, Cln6, Grip2, Ntn3, Col24a1, Scn10a, Chd1, Sema3a, Vwa1, Cntn5, Islr, Rgr, Tfap2e, Alx3, Ccn2, CYP21A2, Zfp516, Itgav, Clec7a, Ftmt, Wnt3, Stxbp3, Csn2, Ankrd60,
Tspan4, Fbln2, Pcdhga9, Ankrd1, Tafa2, Abl2, Hspb3, Sall3, Phf2, Omp, Figla, Opn1mw, Tfpi2, Htr7, Adcy8, Crb1, Dll1, Fosl2, Gng4, Zfp202, Lix1, Rac2, Lgr4, Fgf8, Vamp2,
Sema3c, Ehf, Npffr2, Rapsn, Tspan15, Snapc2, Il1rn, Sack1b, Slc9a9, Fabp7, Plin1, Lgr6, Zfp503, Asxl3, Prss36, Mms19, Nmb, Ydjc, Usp21, Fbxl7, Fosb, Igsf3, Th, Slc16a8, Zdhhc13,
Cd79a, Filip1, Or4d6, Apoa1, C3ORF18, Uxt, Tjp1, Osr2, Kitl, Tnfaip8, Ccdc57, Kank3, Hycc1, Ankrd34c, Lonrf3, Gcnt1, Mitf, Ptpro, Dusp2, Ankfn1, Kcnb2, Kng1, Rasa2, Kcnh3, Tmod3,
Rragd, Ncapg2, Med11, Adgrg1, Wiz, Igf1, Tgm6, Nav1, C14ORF180, Plin2, Vipr2, Plscr4, Klhl31, Alk, Prim1, Nrtn, Map3k10, Pax6, Ipo13, Npr1, Prss45, Or10w1, Zbtb7c, Dpys, Aqp7,
Trdn, Sntg2, Hey2, Lrp4, Gjd2, Txnrd3, Mmp25, Lrch2, Ntsr2, Trp53inp1, Trpm5, Plxna3, ZNF595, Cnpy1, Nlrp9b, Tlr1, Nab1, Rnf183, Cpa5, Nphp1, Cdkn1a, Sp8, Ube2e3, Trem2, Or1q1,
Xrcc3, Otud6a, Rab44, Pcdhb5, Pgap1, Efna4, Prr15l, Cd300ld, Ankdd1b, Csdc2, Dact1, Slc25a21, Tmem181a, Map3k1, Cldn7, C11ORF96, Ppm1j, Ccl11, Inhba, Abcd3, Sebox, Bace2, Uba7, Gngt1, Frzb,
Lipt1, Mmd2, Smoc1, Slc35f2, Cemip2, Kctd21, Plekha2, Dock10, Smarcad1, Cdhr5, Bard1, Tmem40, Spag11b, Csn3, Zfp82, Tbx6, Iqck, Psma8, Pbx3, Chsy1, Nr0b1, Pcsk9, Otx1, Syk, Gdpd4,
Vsig2, Pcbp3, Gpsm1, Fstl5, Chml, Heyl, Zscan12, Gnai3, Ablim3, Cdh16, Bpi, Slc22a3, Pcdhga11, Cacng5, Lgr5, Pnmt, Fcrla, Lrrc55, Cdhr1, Zkscan5, Cytip, Scyl2, Ptx4, Eomes, SLCO1B3,
Dlx2, Dcx, Bub1b, Art1, Pid1, Apold1, Sertad4, Cimap1c, Ppfibp1, Adamts19, Derl3, Fgf4, Sall1, Gprc5a, Ctdsp1, Tnpo1, Fam135a, Rhobtb3, Ces5a, Gjd4, Phf6, C9ORF43, Dpp4, Sox4, Lama3,
Acvr2b, Casp2, Fzd5, Gabrr1, Syt10, Fam184a, Entpd8, Rasa4, Plekha1, Ccr3, Snx24, Pde1c, Slc12a1, Itga6, Ntn4, Otop2, Pitpnm3, Mpeg1, Adamts5, Tmem168, Garin2, Mctp1, Agbl2, Adamts18, Wnt7a,
CXORF23

Down-regulated or lower (300):
Aatk, Abca2, Acad9, Ache, Acsl1, Acsl3, Actr10, Adam11, Adam23, Adprh, Akr7a5, Aldh5a1, Aldoc, Alg2, Ankrd24, Ankrd34b, Anln, Anxa5, Arhgef15, Arl10, Arl2, Arrdc1, Arrdc3, Asl, Aspa,
Atmin, Atp13a2, Atp13a4, Atp5mc3, B3galt5, Bcam, Bcap31, Bend6, Bphl, Cabp7, Cacna2d3, Cat, Ccdc136, Cct8, Cd81, Cd83, Cd99l2, Cer1, Cib2, Clasp2, Clcn5, Clcn6, Cldn11, Clic6, Col15a1,
Cops6, Cox7a2l, Cpeb2, Cr1l, Crebl2, Crlf2, Cryab, Cryzl1, Csrp1, Ctsb, Dad1, Dgcr2, Dgkq, Dip2a, Dipk1a, Dop1b, E2f6, Ece2, Eef2, Eif5a2, Emb, Eml2, Endod1, Enpp2, Epha8,
Ephb1, Ephb2, Ephb6, Esd, Esrrg, Fa2h, Fam120b, FAM127A, FAM127C, Fam149a, Fbxo3, Fkbp4, Flnb, Fnbp1, Fsd1, Fzr1, Gabbr2, Gas6, Gatm, Rgs16, Gjb6, Glra1, Gltp, Gpr37, Gpx4,
Gramd1a, Grb10, H2az1, Haghl, Hapln4, Hcn2, Hdhd2, Hes6, Hes7, Hgsnat, Hopx, Hoxd9, Hspa4l, Hspa9, Hspb8, Hspd1, Htr1b, Ik, Inpp5f, Iqsec1, Jund, Kcnab1, Kcnj13, KIAA0930, Kif5a,
Klc2, Klf7, Klhdc10, Kndc1, Krt222, Lamtor2, Leprotl1, Lgi3, Llgl1, Lrpprc, Ltbp3, Lynx1, Maea, Magee1, Map1lc3b, Map2k6, Map4k2, Mapk9, Mastl, Mcam, Med12l, Mid1, Mmaa, Mobp, Mog,
Mrpl35, Mrps15, Msl1, Mta3, Mag, Mul1, Nap1l2, Nckipsd, Ndrg1, Ndrg2, Ndufa12, Ndufa6, Ndufb5, Ndufb8, Ndufs1, Ndufs8, Ndufv2, Nefh, Nefl, Nenf, Nrf1, Nop56, Nova1, Npdc1, Nrbp1,
Nrsn2, Nsg1, Olig1, Opalin, Oprl1, Optn, Orc3, Osbpl9, Otp, P4hb, Pacs2, Pafah1b1, Paip2b, Panx2, Paqr7, Pcdha7, Pcsk1n, Pdcl3, Pdk3, Pgm1, Pigt, Plbd2, Plcb4, Plekhb2, Plekhh1,
Plscr3, Pnkd, Pnpla6, Polr2m, Ppa1, Mbp, Prkra, Psma6, Psmb1, Ptgds, Ptprcap, Pvalb, Pygb, Qdpr, Rab9b, Rabac1, Rap1gap, Rbms3, Rela, Resp18, Ret, Rit2, Rnd2, Rnf112, Rnf13,
Rph3a, Rpl10, Rpl24, Rpl26, Rpl6, Rpl8, Rpn2, Rps11, Rps24, RPS4Y1, Rps6, Rps8, Rragb, Sacm1l, Sc5d, Scg3, Scn1a, Sdhd, Sdr39u1, Septin4, Sez6l2, Sfn, Sgk1, Sgpp2, Six3,
Skp1, Slc17a6, Slc1a6, Slc25a11, Slc25a33, Slc30a9, Slc35h1, Slc39a14, Sncg, Sord, Specc1, Ssr1, Sst, Stat5a, Stip1, Suclg1, Syt2, Syt3, Me1, Timm8a1, Tm2d3, Tmbim1, Tmem67, Tppp3, Tprg1l,
Trim3, Tro, Tsc22d4, Tsg101, Tspan2, Tspan6, Ttc39a, Ttll5, Ttyh2, Ube2j1, Ubfd1, Ubr4, Uchl1, Uhmk1, Unc5b, Urod, Usp33, Vamp1, Vat1l, Vwa5b2, Vwf, Ywhaq, Zdhhc20, Zfp521, ZNF358

Set: Olfactory areas
